Transcription factor: ZNF536 (zinc finger protein 536)
Species: Homo sapiens
Database: ChEA3 tissue library, brain
Content: genes co-expressed with the factor in samples of this tissue

Co-expressed genes (300):
TF, PLEKHH1, SEPTIN4, CARNS1, OPALIN, UGT8, CNTNAP4, TMEM235, DAAM2, ERMN, PHLDB1, TMEM144, GPR37, CNTN2, CNDP1, TMEM63A, ABCA2, MAG, CNP, GLDN, APLP1, MYRF, MOG, HSPA2, BIN1,
MOBP, PLP1, PRR18, FEZ1, LMTK1, MBP, NIPAL3, CDK18, ENPP2, TTYH2, FA2H, GPIHBP1, BCAS1, SEC14L5, SLCO1A2, SUN2, SLC5A11, PLEKHB1, GPRC5B, TUBG2, PADI2, CLDND1, DBNDD2, SRCIN1, TRIM2,
MAL, SEMA3B, PXK, PAIP2B, CMTM5, FGF1, CAPN3, PLXNB3, HAPLN2, MAP6D1, MTURN, PAQR6, RAPGEF3, SECISBP2L, ARHGAP23, SLAIN1, AMER2, PLCL1, ASPA, CLCA4, APBB1, EFHD1, COL9A2, APOD, TPPP,
GRM3, RNASE1, PLXNB1, EVI2A, SELENOP, SEMA4D, ADARB2, SIRT2, LDLRAD4, SPOCK3, SEPTIN8, PPP1R16B, NFASC, MAN2A2, HIP1R, NCAM1, CSRP1, IGSF8, TP53INP2, SHTN1, ARHGEF37, NDRG1, DSCAML1, RAPGEF5, HDAC5,
FMNL2, ABCA8, NUMA1, MYO15B, FOLH1, LPAR1, P2RX7, TUBB4A, SOX10, OMG, MCF2L, LANCL1, LGI3, HID1, CYP2J2, ARRDC2, CLASP2, COBL, CERCAM, TMEM151A, GJC2, PTGDS, RUSC2, KIF1A, ADAP1,
PKP4, NDRG2, KLHL32, CTNNA3, PINK1, BSN, RGCC, FAM131B, MTUS1, NACAD, B3GAT1, CRYAB, KLK6, FAXDC2, S1PR5, SH3GL3, KCNJ10, ELMO1, CTSF, IPO13, PACS2, MAPK8IP3, HHATL, NKAIN2, GAS7,
TMCC2, ADORA1, GJB1, SORT1, SHISA7, MAP7, SIK3, GNAO1, PREX1, SPOCK1, BOK, DYNC1LI2, EDIL3, PDK4, WNK1, TTBK1, DNAJB2, MAPK8IP1, KIF1B, RNF220, RELN, DNM3, TOM1L2, MAP4, SLC48A1,
PLD1, LIMCH1, SLC6A1, HDAC11, HIPK2, CELSR2, ENO2, CLDN11, GSN, SLC24A2, RP11-735A19.3, QDPR, CALCOCO1, SPTBN2, GABBR1, OTUD7A, MTCL2, HECTD4, ARHGAP21, ROGDI, TMC6, ITPKB, TMEM151B, FSTL5, PPP2R5B,
CDK5RAP3, TMEM278, SLC22A17, TNS2, ATP9A, DENND11, ABTB1, THRA, USP11, USP54, SLC44A1, RALGDS, RASGRF1, AIFM3, HMGB1P23, SGK1, ALDOC, SLC4A8, CYP27A1, GDI1, PHF1, GPM6B, SYT11, PAK5, NPTX1,
CACNA1I, NRXN2, PDIA2, RAB11FIP4, GRIN2C, MADD, ADCY5, DNAH17, CLCN4, PLCH2, YPEL2, CASTOR3P, MBNL2, KCNJ9, FAM107A, ARHGEF2, PDE1A, S100B, RGS11, KNDC1, LHPP, IQSEC3, SLC12A5, KIAA0513, AGT,
CLSTN1, TPCN1, MAPT, CD22, SSPOP, PIK3IP1, SHISA4, ADD1, ACAP3, MLLT6, KIAA1755, ENDOD1, EVI5L, DENND5A, ABCA3, SLC31A2, CHN2, TECR, ATP1A3, CLMN, NISCH, DCTN1, DNAJC6, FAAH, PPFIA4,
MVB12B, ACSS1, TSPYL4, AGAP1, CTIF, HR, APLNR, ZBTB47, CDK5R1, PPP1R3E, SNRNP200, SPTB, CAMKV, PTPRD, C14orf132, MAPK4, PDE1C, SH3GL2, ARFGEF3, SH3BP5, WBP2, SLC8A2, CRY2, C10orf90, PSD2
